response to chlorate (GO:0010157)
Mus musculus, miEAA, GO Annotations indirect mature

microRNAs (5):
mmu-miR-181a-5p, mmu-miR-190a-5p, mmu-miR-425-5p, mmu-miR-758-3p, mmu-miR-9-5p
